Organism: Homo sapiens
Source: Harmonizome dataset COMPARTMENTS Curated Protein Localization Evidence Scores
Set type: cellular component
Association: protein-cellular component associations by integrating evidence from manual literature curation
Measurement: association by literature curation

Genes (35):
- MPHOSPH8 (M-phase phosphoprotein 8)
- SIRT1 (sirtuin 1)
- SIRT6 (sirtuin 6)
- CNOT12 (CCR4-NOT transcription complex subunit 12)
- FOXC1 (forkhead box C1)
- CBX3 (chromobox 3)
- PSIP1 (PC4 and SRSF1 interacting protein 1)
- SIRT2 (sirtuin 2)
- KMT5C (lysine methyltransferase 5C)
- H1-4 (H1.4 linker histone, cluster member)
- H2AZ1 (H2A.Z variant histone 1)
- MACROH2A1 (macroH2A.1 histone)
- H1-5 (H1.5 linker histone, cluster member)
- UHRF2 (ubiquitin like with PHD and ring finger domains 2)
- NCAPD3 (non-SMC condensin II complex subunit D3)
- ATRX (ATRX chromatin remodeler)
- CBX1 (chromobox 1)
- CBX5 (chromobox 5)
- SNORA29 (small nucleolar RNA, H/ACA box 29)
- DNMT3B (DNA methyltransferase 3 beta)
- DNMT3A (DNA methyltransferase 3 alpha)
- DNMT3L (DNA methyltransferase 3 like)
- RING1 (ring finger protein 1)
- ESCO2 (establishment of sister chromatid cohesion N-acetyltransferase 2)
- ZFP57 (ZFP57 zinc finger protein)
- SUV39H2 (SUV39H2 histone lysine methyltransferase)
- EED (embryonic ectoderm development)
- EME1 (essential meiotic structure-specific endonuclease 1)
- UHRF1 (ubiquitin like with PHD and ring finger domains 1)
- PHC1 (polyhomeotic homolog 1)
- TRIM28 (tripartite motif containing 28)
- RNF2 (ring finger protein 2)
- PCGF2 (polycomb group ring finger 2)
- SUZ12 (SUZ12 polycomb repressive complex 2 subunit)
- SATB1 (SATB homeobox 1)

Gene set: nuclear heterochromatin
A condensed form of chromatin, occurring in the nucleus during interphase, that stains strongly with basophilic dyes. The DNA of heterochromatin is typically replicated at a later stage in the cell-division cycle than euchromatin. (Gene Ontology, GO_0005720)
